# PMC3595223-pone.0059056.s005.xlsx-TS3-DD Genes down-Table S3 Genes That Show Lower Gene Expression In DD Samples With A P-Value Of 0 05 And A Fold Change Of 2

Organism: Homo sapiens
Source: Enrichr library Rummagene signatures
Set type: gene sets mined from supplementary tables of open-access papers
Resource: https://rummagene.com/

Labelled down (1272):
AASS, ABCA5, ABCA6, ABCD3, ABCE1, ABI1, ABRAXAS1, ACAD11, ACADM, ACADSB, ACAP2, ACAT1, ACAT2, ACBD5, ACER3, ACSL3, ACSL4, ADAM10, ADD3, ADGRL2, ADGRL4, ADK, ADSS2, AGL, AGO4,
AGTPBP1, AHI1, AHR, AIMP1, AK5, AKAP11, AKAP9, ALCAM, ALG11, ALKBH8, ALMS1, ALPK2, AMD1, ANGEL2, ANKMY2, ANKRD12, ANKRD26, ANKRD28, ANKRD29, ANLN, ANO3, ANO4, ANP32E, ANPEP, ANTXR2,
ANXA1, ANXA4, AP1AR, AP3B1, AP5M1, APAF1, APC, API5, APLP2, APPBP2, AQR, ARFGEF1, ARGLU1, ARHGAP12, ARHGAP18, ARHGAP24, ARHGAP5, ARHGEF12, ARID4A, ARID4B, ARIH1, ARL1, ARMCX1, ARMCX3, ARSJ,
ARSK, ASAH1, ASAP1, ASCC3, ASH1L, ASPH, ASPM, ASPN, ATAD1, ATAD2, ATAD5, ATF7IP, ATG2B, ATG3, ATG4A, ATG4C, ATL2, ATM, ATP11C, ATP13A3, ATP1B3, ATP2B1, ATP2B4, ATP2C1, ATP6V1C1,
ATP8B1, ATR, AURKA, B3GALNT1, B3GNT2, BAALC, BAZ1A, BAZ2B, BBS10, BBS7, BCAP29, BCCIP, BCLAF3, BDP1, BET1, BIRC2, BIRC6, BIVM, BLM, BLOC1S6, BLTP3B, BLZF1, BMERB1, BMI1, BMP2K,
BMPER, BMS1, BOD1L1, BORA, BPTF, BRCA2, BRIP1, BRMS1L, BRWD1, BTAF1, BUB1, BUB1B, BUB3, C2CD5, C8orf44-SGK3, CAB39L, CABLES1, CACNA2D1, CALD1, CAMK2D, CAMK2N1, CAMSAP2, CAPRIN2, CAPZA2, CARNMT1,
CASP8AP2, CAV2, CCAR1, CCBE1, CCDC112, CCDC14, CCDC15, CCDC18, CCDC186, CCDC47, CCDC77, CCDC82, CCDC88A, CCDC91, CCNA2, CCNB1, CCNB2, CCND1, CCNE2, CCNL1, CCP110, CCSER2, CD109, CD2AP, CD36,
CD44, CD46, CD59, CDC27, CDC42BPA, CDC42EP3, CDC50A, CDC5L, CDC7, CDC73, CDCA2, CDIN1, CDK12, CDK17, CDK6, CDKN3, CENPE, CENPF, CENPI, CENPK, CENPP, CENPU, CEP112, CEP128, CEP135,
CEP162, CEP192, CEP290, CEP350, CEP55, CEP57, CEP83, CEP97, CERT1, CFL2, CHD1, CHD9, CHEK1, CHM, CHMP2B, CHN1, CHUK, CHURC1, CIP2A, CIT, CKAP2, CKAP2L, CKAP5, CLCN3, CLDN11,
CLGN, CLIP1, CLK1, CLK4, CLSPN, CLTC, CNTLN, CNTRL, COG6, COL14A1, COLEC12, COMMD3-BMI1, COPB1, COQ10B, COX11, CPAP, CPD, CPEB2, CPEB4, CPLANE1, CPNE8, CREBRF, CREBZF, CSE1L, CSPP1,
CSTF3, CTHRC1, CTNNAL1, CTR9, CTSK, CTSL, CTSS, CTSV, CUL2, CUL3, CUL4B, CUL5, CWF19L2, CYLD, CYRIB, DBF4, DCBLD2, DCK, DCN, DCPH1, DCTN6, DDHD1, DDIAS, DDX1, DDX21,
DDX3X, DDX46, DDX52, DEK, DENND2C, DENND4A, DENND4C, DHX29, DHX36, DIAPH2, DIAPH3, DICER1, DIS3, DLD, DLGAP5, DMTF1, DMXL1, DMXL2, DNAJC10, DNAJC13, DNAJC24, DNMBP, DNTTIP2, DOCK10, DOCK11,
DOCK5, DOCK7, DOP1A, DPM1, DPP4, DPP8, DSN1, DST, DTL, DTWD1, DYNLT3, DZIP3, E2F7, E2F8, ECHDC1, ECT2, EDEM3, EDNRA, EEA1, EHBP1, EHHADH, EID1, EIF2AK2, EIF3A, EIF5,
EIF5A2, EIF5B, ELK3, EML4, EMX2, ENPP2, ENY2, EOGT, EPB41L2, EPB41L3, EPC2, EPM2AIP1, ERBIN, ERCC5, ERCC6, ERCC6L2, ERI1, ERI2, ERLEC1, ESCO1, ESD, ESF1, ETNK1, ETV1, EVI2B,
EWSR1, EXO1, EXOC1, EXOC5, EXOSC9, EZH2, FAM111A, FAM13B, FAM171B, FAM177A1, FAM76B, FANCB, FANCD2, FANCI, FANCM, FAP, FAR1, FASTKD1, FASTKD2, FAT4, FBLN5, FBN2, FBXL3, FBXO11, FBXO3,
FBXO30, FBXO5, FER, FGD4, FGF5, FGFR1OP2, FIGNL1, FLRT2, FNDC3A, FOXM1, FOXN2, FPGT, FRMD5, FSD1L, FUT8, FXR1, FZD6, G2E3, GABBR2, GALNT15, GALNT5, GALNT6, GALNT7, GAS2L3, GBP1,
GBP2, GBP3, GCC2, GCFC2, GCNT4, GEN1, GGH, GGNBP2, GINS1, GIPC2, GLCE, GLIPR1, GLMN, GM2A, GMFB, GMNN, GNA13, GNAI3, GNG11, GNG2, GNPDA2, GNPTAB, GOLGA4, GOLGA5, GOLGB1,
GOLIM4, GPBP1, GPD2, GPN3, GPNMB, GRIA3, GRIK2, GRK5, GTF2A1, GTF2F2, GTF2H1, GTPBP10, GTSE1, GUF1, GXYLT1, HACD1, HAT1, HAUS3, HAUS6, HDAC9, HECTD1, HECTD2, HELLS, HELZ, HERC1,
HERC3, HERC4, HERC6, HEXB, HIF1A, HIPK3, HIVEP1, HIVEP2, HJURP, HLTF, HMCN1, HMGA2, HMGCR, HMGCS1, HMGN3, HMGXB4, HMMR, HNRNPA2B1, HNRNPH3, HOOK3, HPS3, HSD17B14, HSDL2, HSPB8, HSPH1,
HYCC1, HYCC2, ICE2, IDE, IFI30, IFNAR1, IFT74, IFT80, IFT81, IFT88, IGF2BP3, IKBIP, IL13RA2, IL6ST, INA, INHBA, INPP4B, INTS13, INTS2, INTS6, IPO7, IPO8, IQGAP1, IRAK3, IREB2,
ITFG1, ITGA1, ITGA2, ITGA4, ITGA6, ITGA8, ITGB3, JAK2, JMJD1C, KAT2B, KAT6B, KCNQ5, KDM6A, KIAA0586, KIAA1549L, KIF11, KIF13A, KIF14, KIF15, KIF18A, KIF1B, KIF20B, KIF23, KIF2C, KIF3A,
KIF4A, KIF4B, KIF5B, KIN, KIT, KITLG, KLF3, KLF4, KLHL9, KMT2C, KMT2E, KNL1, KNTC1, KPNA3, KPNA4, KRAS, KRIT1, KRR1, KTN1, KYAT3, LAMA4, LAMB1, LAMC1, LAMP2, LAMTOR3,
LARP1B, LARP4, LBR, LCOR, LCORL, LDB2, LDLR, LEO1, LEPR, LGALS3, LGR4, LIFR, LIG4, LIN54, LIN7C, LMNB1, LNPEP, LNX1, LPCAT2, LPIN1, LRBA, LRCH2, LRIG3, LRP12, LRPPRC,
LRRC2, LRRCC1, LRRFIP2, LTBP1, LTN1, LUC7L3, LYAR, LYST, MACF1, MACIR, MAGOH, MALT1, MAN1A2, MAN2A1, MANEA, MAP1B, MAP3K5, MAP4K3, MAP4K5, MAPK6, MARCHF7, MASTL, MCCC1, MCM10, MCM4,
MCM8, MDH1, MEF2C, MEIS1, MEIS2, MELK, MET, METAP2, METTL14, METTL4, MFN1, MFSD1, MGST1, MICU2, MIER1, MIER3, MIOS, MIS18A, MIS18BP1, MKI67, MKLN1, MLLT10, MMP1, MMP16, MMP3,
MMS22L, MMUT, MND1, MOB1B, MON2, MORC3, MOSPD1, MOXD1, MPDZ, MPHOSPH10, MPHOSPH6, MPHOSPH8, MPHOSPH9, MRE11, MREG, MRTFB, MSANTD3-TMEFF1, MSANTD4, MSH2, MTBP, MTCL3, MTERF2, MTF2, MTIF2, MTM1,
MTMR6, MYNN, MYO1B, MYO5A, MYO6, MYO9A, MYOF, N4BP2L2, NAA15, NAA16, NAA25, NAA50, NABP1, NAE1, NAPB, NAV2, NAV3, NBEAL1, NBN, NCALD, NCAM2, NCAPD3, NCAPG, NCAPG2, NCAPH,
NCEH1, NCK1, NCKAP1, NCOA3, NDC80, NDUFA5, NECTIN3, NEDD1, NEDD4, NEIL3, NEK1, NEK3, NEMF, NEXN, NF1, NFAT5, NHLRC2, NIN, NIPAL2, NIPBL, NKIRAS1, NKTR, NLGN1, NMD3, NOAZFP,
NOL8, NPAT, NPC2, NPHP3, NPR3, NR1D2, NRDC, NRP1, NSD3, NSRP1, NT5E, NTNG1, NUCB2, NUCLEOLIN, NUF2, NUP107, NUP35, NUSAP1, OBI1, ODF2L, ODR4, OFD1, OPA1, ORC3, ORC6,
ORMDL1, OSBPL11, OSBPL1A, OSBPL3, OSBPL8, OSTF1, OSTM1, OTUD4, OXCT1, OXR1, OXTR, PAG1, PALS1, PAMR1, PAN3, PAPOLA, PARPBP, PBK, PBRM1, PBX3, PCDH18, PCF11, PCM1, PCNX4, PCYOX1,
PDCD10, PDGFRA, PDP1, PDS5A, PDS5B, PER3, PEX3, PGAP1, PGM2L1, PHF11, PHF20L1, PHF3, PHF6, PHIP, PHKB, PHLDA1, PHTF2, PHYH, PI4K2B, PIBF1, PIGB, PIGK, PIGN, PIK3CA, PIK3R1,
PIK3R3, PIP4P2, PITPNC1, PKN2, PLA2R1, PLAT, PLCB1, PLCB4, PLEK2, PLEKHA5, PLK1, PLK4, PLRG1, PLXNC1, PMPCB, PNISR, PNPT1, PODXL, POGLUT3, POLA1, POLE2, POLK, POLQ, POLR3F, PON2,
POT1, PPAT, PPHLN1, PPIP5K2, PPM1B, PPP1CC, PPP1R12A, PPP2R3A, PPP2R3C, PPP4R4, PPWD1, PRC1, PRELID3B, PRKAA1, PRKAR2B, PRKD3, PRKDC, PRKG1, PRKG2, PRLR, PROS1, PRP4K, PRPF18, PRPF38B, PRR16,
PRRC2C, PRUNE2, PSMA4, PSMC3IP, PSMD1, PSMD14, PSME4, PTBP2, PTGER2, PTPN11, PTPN13, PUM3, PUS7L, QDPR, QPCT, QSER1, RAB11A, RAB11FIP2, RAB22A, RAB23, RAB31, RAB5A, RAB7A, RAB8B, RABEP1,
RABGAP1, RAC2, RACGAP1, RAD17, RAD18, RAD21, RAD23B, RAD50, RAD54B, RADX, RAI14, RALGPS2, RANBP2, RAPGEF6, RASA1, RASA2, RASSF8, RB1, RB1CC1, RBBP6, RBBP8, RBL1, RBM25, RBM26, RBM41,
RC3H2, RCAN2, RCAN3, RCBTB1, RCBTB2, RCN2, RECQL, RELCH, RELN, REV3L, RFC1, RFC3, RFC4, RFX8, RGL1, RGMB, RICTOR, RIF1, RIGI, RIMOC1, RIOK1, RMDN2, RMI1, RND3, RNF152,
RNF182, RNF19A, RNF6, RNMT, ROCK1, ROCK2, RP2, RPAP3, RPGR, RPP40, RPS6KA3, RPS6KB1, RRAGC, RRM2B, RSRC1, RSRC2, RSU1, RUFY2, RUMY1, RUMY2, RUMY3, RUMY4, SAAL1, SACS, SAMD9L,
SAMHD1, SANBR, SASS6, SAXO6, SBNO1, SC5D, SCAF11, SCAPER, SCFD1, SCIN, SCLT1, SCP2, SCPEP1, SCRN3, SCYL2, SCYL3, SDCBP, SEC62, SECISBP2L, SELENBP1, SEMA3A, SENP6, SENP7, SERINC1, SERPINB2,
SETD2, SETD4, SETDB2, SETX, SF3B1, SFRP1, SGCD, SGIP1, SGK3, SGO1, SGO2, SGTB, SH3BGRL, SHC3, SHCBP1, SHOC2, SHTN1, SIRT1, SKA1, SKA3, SKAP2, SKIC3, SKOR1, SLC12A2, SLC20A1,
SLC25A12, SLC25A24, SLC25A32, SLC25A46, SLC30A9, SLC35E3, SLC35F5, SLC36A4, SLC38A4, SLC38A6, SLC38A9, SLC44A1, SLC4A4, SLC4A8, SLC6A15, SLC7A8, SLC9A9, SLF2, SLFN12, SLFN12L, SLFN5, SLIT2, SLK, SLMAP, SLTM,
SMAGP, SMARCA1, SMARCA5, SMARCAD1, SMC1A, SMC2, SMC3, SMC4, SMC5, SMC6, SMG1, SNRNP48, SNX13, SNX14, SNX16, SNX2, SNX7, SOAT1, SOCS4, SOS1, SOS2, SP100, SPAG5, SPAG9, SPART,
SPG11, SPRED1, SPRYD7, SPTBN1, SRBD1, SREK1, SREK1IP1, SRFBP1, SRPX, SRSF11, SRSF2, SRSF5, SS18, SSH2, SSX2IP, STAG1, STAG2, STARD4, STARD5, STIL, STK3, STMN1, STRBP, STRN, STRN3,
STX7, STXBP3, SUCLG2, SUCO, SULF1, SUPT16H, SUPT20H, SUV39H2, SUZ12, SVIL, SWAP70, SYAP1, SYF2, SYNE2, SYNJ1, SYTL2, TAB2, TAF1B, TAF2, TAOK1, TAOK3, TARDBP, TAX1BP1, TBC1D15, TBC1D23,
TBC1D8, TBC1D8B, TBK1, TCERG1, TCF12, TCF19, TDP2, TENT2, TEX30, TFAP2C, TFPI, TFPI2, TFRC, TGFBR2, TGFBR3, THBD, THOC1, THOC2, THOC7, THUMPD1, TIA1, TIPARP, TIPIN, TLK1, TLR3,
TM9SF3, TMEFF1, TMEM123, TMEM131L, TMEM135, TMEM144, TMEM171, TMEM38B, TMEM97, TMF1, TMOD2, TMOD3, TMPO, TMTC3, TMX1, TMX3, TNKS2, TNRC6A, TOB1, TOGARAM1, TOP1, TOP2A, TOP2B, TOPBP1, TOPORS,
TPP2, TPR, TPX2, TRAPPC8, TRIM2, TRIM23, TRIM24, TRIM33, TRIM37, TRIP11, TRIP13, TRMT10C, TRPC4, TRPM7, TSLIG3A, TSNAX, TTC14, TTF1, TTK, TTLL7, TUBGCP5, TUT7, TWSG1, TXLNG, TXNDC9,
TYMS, UACA, UBA5, UBA6, UBE2V2, UBE2W, UBL3, UBR1, UBR2, UBR3, UBR5, UBXN4, UCHL3, UCHL5, UEVLD, UGGT2, UGP2, UHMK1, UPF2, USO1, USP1, USP16, USP24, USP25, USP32,
USP33, USP34, USP47, USP48, USP6, USP8, USP9X, USPL1, UTP11, UTP15, UTP20, UTP3, UTRN, UVRAG, VBP1, VCAN, VEZT, VIT, VPS13A, VPS13B, VPS13C, VPS26A, VPS35, VPS36, VPS41,
VPS4B, VPS54, VRK1, VRK2, VTA1, WAPL, WASHC4, WASHC5, WDFY1, WDHD1, WDR19, WDR26, WDR47, WDR75, WDR76, WNK1, WRN, WWP1, XPA, XPO1, XPO4, XRCC2, XRCC4, XRN1, YAF2,
YME1L1, YTHDC1, YTHDC2, YTHDF3, ZBTB2, ZBTB41, ZC2HC1A, ZC3H13, ZC3H15, ZC3H7A, ZCCHC14, ZCRB1, ZDHHC13, ZDHHC21, ZEB1, ZEB2, ZFC3H1, ZFP1, ZFYVE16, ZGRF1, ZIC1, ZMPSTE24, ZMYM2, ZMYM5, ZNF106,
ZNF107, ZNF208, ZNF267, ZNF280C, ZNF280D, ZNF326, ZNF354B, ZNF420, ZNF449, ZNF451, ZNF569, ZNF638, ZNF644, ZNF729, ZNF880, ZNF91, ZNF99, ZNHIT6, ZRANB2, ZWILCH, ZWINT, ZZZ3

Study: PMC3595223
